# Obstructive Asymmetric Septal Hypertrophy

Organism: Homo sapiens
Source: Harmonizome dataset DisGeNET Gene-Disease Associations
Set type: disease
Association: gene-disease associations curated from genetic association studies
Measurement: genetic association by data aggregation from genome-wide association and other genetic association studies

Genes (7):
MYL2, TNNT2, MYBPC3, MYH7, TNNI3, MYH6, TPM1

Link: https://www.disgenet.org/browser/0/1/0/C0597124
